Organism: Homo sapiens
Source: Harmonizome dataset GDSC Cell Line Gene Expression Profiles
Set type: cell line
Association: gene-cell line associations by differential expression of gene across cell lines
Measurement: gene expression by microarray

High expression (327):
PPY, CRYGC, E2F1, AAAS, TLX2, XRCC2, VEGFD, FUS, CNTNAP2, HCRT, ENDOG, PTMS, NAP1L4, TTI1, PRPF8, AURKB, CCNF, GFRA2, UBE2I, DDX1, NCAPG, ZNF669, WRAP53, PIMREG, PHOX2A,
SGTA, DBH, TUBB3, RBM14, ABCC8, MYBL2, SAFB, DDX23, DOK4, POLE, SOX12, NUP188, FRMPD1, HAND1, RTEL1, H1-10, RHBG, NAALAD2, NT5DC2, GPS1, DAZAP1, CHD4, REG1B, ITFG2, CBX5,
TBX2, PRPF6, NKAIN1, CTDNEP1, NABP2, MAP1B, PIN4, CELF3, KIFC1, AHSP, APC2, DOC2A, SETMAR, ARL6IP4, FSD1, LRRN3, HAUS2, HRH3, SARM1, KIF22, KIF20A, HMX1, MKS1, SMARCD1, FAIM2,
TNNC2, CCT7, MYCNOS, MYT1, CTNND2, SLC6A2, GINS2, USP5, TAF5, KCNQ2, TG, NCAPD2, SCN3B, KCNH7, RRM1, PYY, NCS1, PLK1, DOLPP1, PFAS, NACC1, CHRNB4, LRRC20, GRK5, PYGM,
CCL27, G3BP1, LUC7L, MAPK8IP2, NCAPH2, DCTN1, CCT3, KCNH4, DDX6, CDC34, TNR, CSNK1E, TMEFF1, DPYSL4, SYN2, TH, PKMYT1, PDCL, LAS1L, ELAVL3, KCTD17, CPAP, MAZ, PPP6R3, ACIN1,
CEND1, PCBP4, DIABLO, DBNDD1, FANCC, ELAVL4, HNRNPAB, GTSE1, RRP1, ARL3, VEZT, PSMC3IP, BRCA1, STMN2, NPY2R, DCHS1, FXR2, SNRNP200, DLGAP2, NPY, SLC4A8, CEP131, FOXM1, RNPS1, WDR18,
MPST, CACNA1B, GDAP1L1, DPP6, PRPH, SMC3, SYNPO2, MAPK12, FSCN1, SAMD14, POLA1, CNGB1, PLD3, NCAN, ST3GAL2, RAC3, SSNA1, RHBDD3, TUBB, SOX11, GUCA1A, PSMB6, RALGDS, METTL16, ZNF124,
CDK10, REC8, HDAC2, CLN6, MAOA, BIRC5, MYCN, HNRNPDL, SNRPG, DPF1, LINC02249, PHOX2B, CAMKV, MPP2, PSMD3, RNFT2, PRRC2B, CPLX2, H4C3, TEX14, ACVR2B, ST8SIA2, H1-5, TRAF2, DUSP26,
DHX35, GNB3, NOP56, CCNJ, SFSWAP, ISLR, SLC35E1, SNRNP35, LAMA1, HTR3A, RUFY3, SYN3, ACOT8, CRMP1, GPR162, LMNB2, TUBB4B, COPS7B, HAND2, STK25, IGSF1, EDC4, SIX3, GNG3, ORC6,
YWHAE, KLHL23, CDC45, NTHL1, UBTF, USP22, MED22, TMEM132A, CALY, PYGO1, NT5M, NUMA1, KIAA0408, CACNB3, MDK, FXYD6, PCGF1, GRK3, GRIK5, SLC26A10P, GABPB1-IT1, PPRC1, HAND2-AS1, CHST8, TRAP1,
ENO3, ACTR1A, GOT2, PPAT, FOXB1, GAB2, RPH3AL, TUBG1, TCOF1, COG4, SRSF6, VARS1, BAHD1, KDM1A, CHRNA3, ESPL1, NIPSNAP1, PRR11, PELP1, UBE2O, MRPL12, SEC61A2, MCM7, ZMAT4, ERAL1,
TUBA1A, H2BC14, FANCA, ACTL6B, RIMS3, TRPC4AP, PSD, MEX3D, ROBO2, TUBA1B, COL26A1, CIDEA, KDM5C, KCND3, ABCG4, ARMC6, SLC18A3, PODXL2, RAD51, RUNX1T1, PEBP1, NDRG4, XRCC1, PGF, GFOD2,
PSMA7, EXTL3, VAX2, FABP6, IL36A, USP27X, FEV, TULP4, CDK5R2, PLCG1, DRC4, PSME3IP1, MCM2, BCCIP, APBA2, MTG1, SLC25A13, SPAG5, NRXN2, SENP3, KCNC1, XRCC6, CNTFR, NOLC1, PA2G4,
ALMS1, PSPN

Low expression (173):
PRKAA1 IRAK1 FBXO28 RAP1A PIGH RREB1 MTM1 DNAAF11 PPP1R2 RIGI CASP5 NFKB2 SLC67A1 HOXA2 TRAF3IP2 PLEKHF2 ADIPOR1 RNF6 MOB1A ERP44 STXBP3 STK3 MPC2 WDR26 TSPYL5
GRIK4 H6PD GOLGA5 CCDC33 RELB SGK1 NR1H2 CAPN3 SAMSN1 SYPL1 CTSZ MAF PSMB8 SAT1 ZNF557 ITSN2 EPPIN SPCS1 FDX1 PPP2R5C TFG SERP1 MAN2B2 IL36RN ARCN1
TMEM123 RIN2 ATXN7 EIF5 LTBP2 BIK KCMF1 HCLS1 NSD1 SERINC3 FAM13C MYC GOLGA4 ANXA11 AFF4 TMEM59 CFAP45 ARF6 RTCA STT3A STAT3 LDLRAP1 SRPRA UBE4A BLZF1
FOSL1 SP100 GOLGB1 NCK1 CALCOCO2 NEDD9 AIPL1 ABLIM3 CDC73 MBD2 EFCAB14 ABI1 TRAPPC3 GPN1 USO1 SP110 BIRC2 NPC2 COL8A1 TIPARP RGS20 PHF24 AIMP1 LAIR1 F8
CCDC9 TMED10 EIF1 RPP38 TDRD7 SPTLC1 SLK DOCK1 CASP4 CAB39 PPCS HERPUD1 RAB9A TFB2M TMEM63A SIRT2 DSG2 CDH5 CD96 HLA-E NOTCH1 GPR6 NEK4 CLIC1 CD2AP
AKAP7 SUCLG2 CAST UTRN VRK3 SCP2 ARID5B GRAMD2B MCOLN3 TNFRSF12A CMPK1 TRAM1 TMED7 ALOX5 HOXA5 IDH3A LAMB3 CFLAR SEC22B LGSN ZDHHC24 ZC3H11A LRP10 NRBF2 CRYL1
COPB1 ZNF211 GPR18 ELF1 CHRNB1 NFKB1 CD164 DNPEP STAT1 SCIN IRF2 PIK3CB SIM1 CASP7 HLA-B HOXB6 JAK1 NDUFA10 MOXD1 INPP1 TAPBP TNFRSF11A PCDHGA1

Set: SK-N-DZ
Neuroblastoma cell line derived in 1978 from a bone marrow metastasis from a 2 years old caucasian female child with poorly differentiated embryonal neuroblastoma. (BRENDA Tissue and Enzyme Source Ontology, BTO_0004217)
